developmental induction
Homo sapiens, Harmonizome dataset GO Biological Process Annotations

Signaling at short range between cells or tissues of different ancestry and developmental potential that results in one cell or tissue effecting a developmental change in the other. (Gene Ontology, GO_0031128)

Link: http://amigo.geneontology.org/amigo/term/GO:0031128
Set type: biological process
Association: gene-biological process associations from curated gene annotations
Measurement: association by literature curation

Genes (28):
SALL1, BMP4, SIX1, SOX2, NKX2-1, FGFR4, FGFR1, CTNNB1, HOXC11, HIPK1, WNT4, SPRY1, SOX8, FGF3, TFAP2A, HOXD11, HIPK2, GDNF, FGF1, WNT2, HOXA11, SOX9, SIX3, FGF8, FGF10,
POU2F1, WNT2B, FRS2
